Organism: Homo sapiens
Source: Harmonizome dataset HuGE Navigator Gene-Phenotype Associations
Set type: phenotype
Association: gene-phenotype associations by automated GWAS curation
Measurement: genetic association by text-mining

Genes (17):
- BDNF (brain derived neurotrophic factor)
- COMT (catechol-O-methyltransferase)
- CRHR1 (corticotropin releasing hormone receptor 1)
- CYP2D6 (cytochrome P450 family 2 subfamily D member 6 (gene/pseudogene))
- ESR1 (estrogen receptor 1)
- FADS1 (fatty acid desaturase 1)
- FADS2 (fatty acid desaturase 2)
- MAOA (monoamine oxidase A)
- MTHFR (methylenetetrahydrofolate reductase)
- NR3C1 (nuclear receptor subfamily 3 group C member 1)
- OXT (oxytocin/neurophysin I prepropeptide)
- OXTR (oxytocin receptor)
- PER2 (period circadian regulator 2)
- PER3 (period circadian regulator 3)
- SLC6A4 (solute carrier family 6 member 4)
- TPH1 (tryptophan hydroxylase 1)
- TPH2 (tryptophan hydroxylase 2)

Gene list: Depression, Postpartum
